Organism: Homo sapiens
Source: Probes & Drugs

Targets (4):
- PTGER1 (prostaglandin E receptor 1): biochemical pActivity 5.17
- PTGER2 (prostaglandin E receptor 2): biochemical pActivity 5.27
- PTGER3 (prostaglandin E receptor 3): biochemical pActivity 8.52
- PTGER4 (prostaglandin E receptor 4): biochemical pActivity 6.21

Compound: PD083304
